GO term: leukotriene-C4 synthase activity
Species: Danio rerio
Database: Gene Ontology annotations
Description: Catalysis of the reaction: leukotriene C(4) = glutathione + leukotriene A(4).
Identifier: GO:0004464
Parent terms: is a carbon-sulfur lyase activity
Aspect: molecular function
Evidence codes: IBA biological aspect of ancestor; IDA direct assay; IEA electronic annotation

Genes annotated directly (3):
- alox5a (arachidonate 5-lipoxygenase a): enables, IDA PMID:26456699
- alox5ap (arachidonate 5-lipoxygenase activating protein): enables, IBA
- ltc4s (leukotriene C4 synthase): enables, IEA; IBA
